resistance to chemicals: decreased (cisplatin)
Saccharomyces cerevisiae S288C, Saccharomyces Genome Database phenotype annotations

Parent terms: is a resistance to chemicals: decreased

Genes whose perturbation gives this phenotype (122):
- ASF1 (nucleosome assembly factor ASF1): null, classical genetics PMID:15542840; null, homozygous diploid, large-scale survey PMID:17093137; null, classical genetics, 10,000 fold reduction in viability PMID:18056469
- ATP2 (F1F0 ATP synthase subunit beta): null, homozygous diploid, large-scale survey PMID:17093137
- ATP4 (F1F0 ATP synthase subunit 4): null, heterozygous diploid, systematic mutation set PMID:14718172
- BUD31 (U2 snRNP complex subunit BUD31): null, homozygous diploid, large-scale survey PMID:17093137
- BUR2 (Bur2p): null, homozygous diploid, large-scale survey PMID:17093137
- CLB2 (B-type cyclin CLB2): null, homozygous diploid, large-scale survey PMID:17093137
- CSM2 (Csm2p): null, homozygous diploid, competitive growth, growth for 20 generations PMID:16121259; null, homozygous diploid, competitive growth, growth for 5 generations PMID:16121259; null, classical genetics, 2 days at 30 deg C PMID:27298254
- CTF18 (Ctf18p): null, homozygous diploid, large-scale survey PMID:17093137
- CTF4 (chromatin-binding protein CTF4): null, homozygous diploid, large-scale survey PMID:17093137
- CTF8 (Ctf8p): null, homozygous diploid, large-scale survey PMID:17093137
- DBF2 (serine/threonine-protein kinase DBF2): null, homozygous diploid, large-scale survey PMID:17093137
- DCC1 (Dcc1p): null, homozygous diploid, large-scale survey PMID:17093137
- DOC1 (anaphase promoting complex subunit DOC1): null, homozygous diploid, large-scale survey PMID:17093137
- EAP1 (Eap1p): null, homozygous diploid, large-scale survey PMID:17093137
- ERG24 (delta(14)-sterol reductase): null, homozygous diploid, large-scale survey PMID:17093137
- GCN5 (histone acetyltransferase GCN5): null, homozygous diploid, large-scale survey PMID:17093137
- GET2 (GET complex subunit GET2): null, homozygous diploid, competitive growth, growth for 5 generations PMID:16121259
- GND1 (phosphogluconate dehydrogenase (decarboxylating) GND1): null, classical genetics, 100 fold reduction in viability PMID:18056469
- GUP1 (O-acyltransferase): null, homozygous diploid, large-scale survey PMID:17093137
- HAL5 (protein kinase HAL5): null, homozygous diploid, competitive growth, growth for 20 generations PMID:16121259; null, homozygous diploid, large-scale survey PMID:17093137
- HCM1 (Hcm1p): null, homozygous diploid, large-scale survey PMID:17093137
- HFI1 (Hfi1p): null, classical genetics, 10 fold reduction in viability PMID:18056469
- HMO1 (Hmo1p): null, classical genetics PMID:20734765
- HOM6 (homoserine dehydrogenase): null, classical genetics, less than 10 fold reduction in viability PMID:18056469
- HRQ1 (ATP-dependent 3'-5' DNA helicase): null, classical genetics PMID:24440721; reduction of function, classical genetics PMID:24440721; null, classical genetics PMID:36126066
- HUR1 (Hur1p): null, homozygous diploid, large-scale survey PMID:17093137
- IMP21 (Imp21p): null, homozygous diploid, competitive growth, growth for 20 generations PMID:16121259; null, homozygous diploid, competitive growth, growth for 5 generations PMID:16121259; null, homozygous diploid, large-scale survey PMID:17093137
- IRC21 (Irc21p): null, homozygous diploid, competitive growth, growth for 20 generations PMID:16121259
- KIN3 (serine/threonine protein kinase KIN3): null, classical genetics PMID:21577056
- MEC3 (Mec3p): null, homozygous diploid, systematic mutation set, 1 hour treatment PMID:12077312
- MMS2 (E2 ubiquitin-conjugating protein MMS2): null, homozygous diploid, competitive growth, growth for 20 generations PMID:16121259; null, homozygous diploid, large-scale survey PMID:17093137
- MMS4 (Mms4p): null, homozygous diploid, systematic mutation set, 1 hour treatment PMID:12077312; null, homozygous diploid, competitive growth, growth for 20 generations PMID:16121259; null, homozygous diploid, competitive growth, growth for 5 generations PMID:16121259; 1 more
- MNN10 (alpha-1,6-mannosyltransferase): null, homozygous diploid, large-scale survey PMID:17093137
- MPH1 (3'-5' DNA helicase): null, homozygous diploid, competitive growth, growth for 20 generations PMID:16121259; null, homozygous diploid, competitive growth, growth for 5 generations PMID:16121259
- MRE11 (MRX complex nuclease subunit): null, classical genetics, 10,000 fold reduction in viability PMID:18056469
- MRF1 (Mrf1p): null, homozygous diploid, large-scale survey PMID:17093137
- MUS81 (Mus81p): null, heterozygous diploid, competitive growth PMID:14718668; null, homozygous diploid, systematic mutation set, 1 hour treatment PMID:12077312; null, homozygous diploid, competitive growth, growth for 20 generations PMID:16121259; 1 more
- NPL6 (Npl6p): null, homozygous diploid, systematic mutation set, 1 hour treatment PMID:12077312
- NUP120 (Nup120p): null, heterozygous diploid, systematic mutation set PMID:14718172
- NUP133 (Nup133p): null, homozygous diploid, large-scale survey PMID:17093137
- OAZ1 (Oaz1p): null, heterozygous diploid, systematic mutation set PMID:14718172
- PHO80 (Pho80p): null, homozygous diploid, competitive growth, growth for 20 generations PMID:16121259
- POL30 (proliferating cell nuclear antigen): reduction of function, classical genetics PMID:36126066
- POL32 (DNA polymerase delta subunit POL32): null, homozygous diploid, competitive growth, growth for 5 generations PMID:16121259; null, homozygous diploid, large-scale survey PMID:17093137
- PPH3 (phosphoprotein phosphatase PP4 catalytic subunit PPH3): null, homozygous diploid, competitive growth, growth for 20 generations PMID:16121259; null, homozygous diploid PMID:16857015; null, homozygous diploid, large-scale survey PMID:17093137
- PSO2 (DNA cross-link repair protein PSO2): null, heterozygous diploid, competitive growth PMID:14718668; null, classical genetics PMID:15173006; null, homozygous diploid, competitive growth, growth for 20 generations PMID:16121259; 4 more
- PSY1 (Dubious open reading frame; unlikely to encode a functional protein, based on available experimental and comparative sequence data; not conserved in closely related Saccharomyces species; 69% of ORF overlaps the uncharacterized ORF YKL075C): null, classical genetics PMID:15173006
- PSY2 (Psy2p): null, classical genetics PMID:15173006; null, heterozygous diploid, systematic mutation set PMID:14718172; null, homozygous diploid, competitive growth, growth for 20 generations PMID:16121259; 1 more
- PSY3 (Psy3p): null, classical genetics PMID:15173006; null, homozygous diploid, competitive growth, growth for 20 generations PMID:16121259; null, homozygous diploid, large-scale survey PMID:17093137; 1 more
- PSY4 (Psy4p): null, homozygous diploid, competitive growth, growth for 20 generations PMID:16121259; null, homozygous diploid PMID:16857015
- QDR2 (cation transporter): null, classical genetics PMID:15649438
- QDR3 (Qdr3p): null, classical genetics PMID:15649438
- RAD1 (ssDNA endodeoxyribonuclease RAD1): null, classical genetics PMID:2692851; null, heterozygous diploid, competitive growth PMID:14718668; null, homozygous diploid, systematic mutation set, 1 hour treatment PMID:12077312; 3 more
- RAD10 (DNA repair protein RAD10): null, heterozygous diploid, competitive growth PMID:14718668; null, homozygous diploid, competitive growth, growth for 20 generations PMID:16121259; null, homozygous diploid, competitive growth, growth for 5 generations PMID:16121259; 1 more
- RAD14 (DNA repair protein RAD14): null, heterozygous diploid, competitive growth PMID:14718668; null, homozygous diploid, competitive growth, growth for 20 generations PMID:16121259; null, homozygous diploid, competitive growth, growth for 5 generations PMID:16121259; 1 more
- RAD17 (Rad17p): null, homozygous diploid, systematic mutation set, 1 hour treatment PMID:12077312
- RAD18 (E3 ubiquitin-protein ligase RAD18): null, homozygous diploid, systematic mutation set, 1 hour treatment PMID:12077312; null, homozygous diploid, competitive growth, growth for 5 generations PMID:16121259; null, homozygous diploid, large-scale survey PMID:17093137
- RAD2 (ssDNA endodeoxyribonuclease RAD2): null, classical genetics PMID:9784390; null, classical genetics PMID:2692851; null, homozygous diploid, competitive growth, growth for 20 generations PMID:16121259; 2 more
- RAD23 (Rad23p): null, homozygous diploid, competitive growth, growth for 20 generations PMID:16121259; null, homozygous diploid, competitive growth, growth for 5 generations PMID:16121259
- RAD3 (TFIIH/NER complex ATP-dependent 5'-3' DNA helicase subunit RAD3): null, classical genetics PMID:9784390
- RAD4 (Rad4p): null, heterozygous diploid, competitive growth PMID:14718668; null, homozygous diploid, competitive growth, growth for 20 generations PMID:16121259; null, homozygous diploid, competitive growth, growth for 5 generations PMID:16121259; 1 more
- RAD5 (DNA helicase RAD5): null, heterozygous diploid, competitive growth PMID:14718668; null, homozygous diploid, systematic mutation set, 1 hour treatment PMID:12077312; null, homozygous diploid, competitive growth, growth for 20 generations PMID:16121259; 6 more
- RAD50 (MRX complex DNA-binding subunit): null, homozygous diploid, large-scale survey PMID:17093137; null, classical genetics, 10 fold reduction in viability PMID:18056469
- RAD51 (recombinase RAD51): null, homozygous diploid, competitive growth, growth for 5 generations PMID:16121259; null, homozygous diploid, large-scale survey PMID:17093137; null, classical genetics, 1,000 fold reduction in viability PMID:18056469
- RAD52 (recombinase RAD52): null, homozygous diploid, large-scale survey PMID:17093137; null, classical genetics, 10,000 fold reduction in viability PMID:18056469; null, classical genetics PMID:18612078
- RAD54 (DNA-dependent ATPase RAD54): null, homozygous diploid, systematic mutation set, 1 hour treatment PMID:12077312; null, homozygous diploid, competitive growth, growth for 5 generations PMID:16121259
- RAD55 (putative DNA-dependent ATPase RAD55): null, heterozygous diploid, competitive growth PMID:14718668; null, homozygous diploid, systematic mutation set, 1 hour treatment PMID:12077312; null, homozygous diploid, competitive growth, growth for 5 generations PMID:16121259; 3 more
- RAD57 (putative DNA-dependent ATPase RAD57): null, homozygous diploid, systematic mutation set, 1 hour treatment PMID:12077312; null, homozygous diploid, competitive growth, growth for 5 generations PMID:16121259; null, homozygous diploid, large-scale survey PMID:17093137; 1 more
- RAD59 (Rad59p): null, homozygous diploid, systematic mutation set, 1 hour treatment PMID:12077312; null, homozygous diploid, competitive growth, growth for 20 generations PMID:16121259; null, homozygous diploid, competitive growth, growth for 5 generations PMID:16121259; 1 more
- RAD6 (E2 ubiquitin-conjugating protein RAD6): null, classical genetics PMID:36126066
- RAD9 (chromatin-binding protein RAD9): null, homozygous diploid, systematic mutation set, 1 hour treatment PMID:12077312
- REV1 (deoxycytidyl transferase): null, homozygous diploid, competitive growth, growth for 20 generations PMID:16121259; null, homozygous diploid, competitive growth, growth for 5 generations PMID:16121259; null, classical genetics PMID:36126066
- REV3 (DNA-directed DNA polymerase): null, homozygous diploid, competitive growth, growth for 20 generations PMID:16121259; null, homozygous diploid, competitive growth, growth for 5 generations PMID:16121259
- REV7 (Rev7p): null, homozygous diploid, large-scale survey PMID:17093137
- RPB9 (DNA-directed RNA polymerase II core subunit RPB9): null, homozygous diploid, large-scale survey PMID:17093137
- RPL13B (60S ribosomal protein eL13 RPL13B): null, homozygous diploid, large-scale survey PMID:17093137
- RPL20A (60S ribosomal protein eL20 RPL20A): null, homozygous diploid, systematic mutation set, 1 hour treatment PMID:12077312
- RPL7A (60S ribosomal protein uL30 RPL7A): null, homozygous diploid, large-scale survey PMID:17093137
- SAE2 (ssDNA endodeoxyribonuclease SAE2): null, homozygous diploid, systematic mutation set, 1 hour treatment PMID:12077312; null, homozygous diploid, competitive growth, growth for 20 generations PMID:16121259; null, homozygous diploid, large-scale survey PMID:17093137
- SFK1 (Sfk1p): null, heterozygous diploid, systematic mutation set PMID:14718172
- SFP1 (zinc-coordinating transcription factor SFP1): null, homozygous diploid, large-scale survey PMID:17093137
- SGS1 (ATP-dependent DNA helicase SGS1): null, homozygous diploid, large-scale survey PMID:17093137; null, classical genetics PMID:24440721; reduction of function, classical genetics PMID:24440721
- SHU1 (Shu1p): null, homozygous diploid, competitive growth, growth for 20 generations PMID:16121259; null, classical genetics, 2 days at 30 deg C PMID:27298254
- SHU2 (Shu2p): null, homozygous diploid, competitive growth, growth for 20 generations PMID:16121259; null, classical genetics, 2 days at 30 deg C PMID:27298254
- SLX4 (Slx4p): null, homozygous diploid, competitive growth, growth for 20 generations PMID:16121259; null, homozygous diploid, large-scale survey PMID:17093137
- SLX5 (SUMO-targeted ubiquitin ligase complex subunit SLX5): null, homozygous diploid, large-scale survey PMID:17093137
- SMC6 (DNA repair protein SMC6): conditional, classical genetics, semi-permissive temperature (30°C) PMID:15010319
- SNF2 (SWI/SNF catalytic subunit SNF2): null, classical genetics, 10 fold reduction in viability PMID:18056469
- SNM1 (Snm1p): null, classical genetics PMID:2692851
- SOD1 (superoxide dismutase SOD1): null, homozygous diploid, large-scale survey PMID:17093137
- SRO9 (Sro9p): null, homozygous diploid, large-scale survey PMID:17093137
- SRS2 (DNA helicase SRS2): null, homozygous diploid, systematic mutation set, 1 hour treatment PMID:12077312; null, homozygous diploid, competitive growth, growth for 5 generations PMID:16121259; null, homozygous diploid, large-scale survey PMID:17093137
- SSK2 (mitogen-activated protein kinase kinase kinase SSK2): null, homozygous diploid, competitive growth, growth for 20 generations PMID:16121259
- SSL2 (TFIIH/NER complex ATPase/helicase subunit SSL2): reduction of function, classical genetics PMID:9784390
- SSZ1 (ribosome-associated complex protein SSZ1): null, classical genetics, 1,000 fold reduction in viability PMID:18056469
- TDA5 (Tda5p): null, homozygous diploid, systematic mutation set, 1 hour treatment PMID:12077312
- THR1 (homoserine kinase): null, homozygous diploid, systematic mutation set, 1 hour treatment PMID:12077312
- TOM7 (Tom7p): null, homozygous diploid, competitive growth, growth for 20 generations PMID:16121259
- TOP3 (DNA topoisomerase 3): null, homozygous diploid, large-scale survey PMID:17093137
- TRK1 (Trk1p): null, homozygous diploid, large-scale survey PMID:17093137
- TRP1 (phosphoribosylanthranilate isomerase TRP1): null, classical genetics, 10 fold reduction in viability PMID:18056469
- UBC13 (E2 ubiquitin-conjugating protein UBC13): null, classical genetics PMID:36126066
- VMA10 (H(+)-transporting V1 sector ATPase subunit G): null, homozygous diploid, large-scale survey PMID:17093137
- VMA11 (H(+)-transporting V0 sector ATPase subunit c'): null, classical genetics, 10 fold reduction in viability PMID:18056469
- VMA13 (H(+)-transporting V1 sector ATPase subunit H): null, homozygous diploid, large-scale survey PMID:17093137
- VMA16 (H(+)-transporting V0 sector ATPase subunit c''): null, homozygous diploid, large-scale survey PMID:17093137
- VMA21 (Vma21p): null, classical genetics, 10 fold reduction in viability PMID:18056469
- VMA4 (H(+)-transporting V1 sector ATPase subunit E): null, homozygous diploid, large-scale survey PMID:17093137
- VMA6 (H(+)-transporting V0 sector ATPase subunit d): null, classical genetics PMID:17093137; null, homozygous diploid, large-scale survey PMID:17093137
- VMA7 (H(+)-transporting V1 sector ATPase subunit F): null, homozygous diploid, large-scale survey PMID:17093137
- VMA8 (H(+)-transporting V1 sector ATPase subunit D): null, classical genetics PMID:17093137; null, homozygous diploid, large-scale survey PMID:17093137
- VMA9 (H(+)-transporting V0 sector ATPase subunit e): null, homozygous diploid, large-scale survey PMID:17093137
- VPH2 (Vph2p): null, homozygous diploid, large-scale survey PMID:17093137; null, classical genetics, 100 fold reduction in viability PMID:18056469
- VPS33 (tethering complex ATP-binding subunit VPS33): null, homozygous diploid, large-scale survey PMID:17093137
- VPS65 (Dubious open reading frame; unlikely to encode a functional protein, based on available experimental and comparative sequence data; not conserved in closely related Saccharomyces species; 75% of ORF overlaps the verified gene SFH1; deletion causes a vacuolar protein sorting defect and blocks anaerobic growth): null, heterozygous diploid, systematic mutation set PMID:14718172
- VRP1 (Vrp1p): null, homozygous diploid, large-scale survey PMID:17093137
- XRS2 (Xrs2p): null, homozygous diploid, large-scale survey PMID:17093137; null, classical genetics, 10,000 fold reduction in viability PMID:18056469
- YBR099C: null, heterozygous diploid, competitive growth PMID:14718668; null, homozygous diploid, systematic mutation set, 1 hour treatment PMID:12077312
- YCL007C: null, homozygous diploid, large-scale survey PMID:17093137
- YDJ1 (type I HSP40 co-chaperone YDJ1): null, homozygous diploid, large-scale survey PMID:17093137; null, classical genetics, 10,000 fold reduction in viability PMID:18056469
- YIM1 (Yim1p): null, homozygous diploid, systematic mutation set, 1 hour treatment PMID:12077312
- ZUO1 (zuotin): null, homozygous diploid, large-scale survey PMID:17093137; null, classical genetics, 1,000 fold reduction in viability PMID:18056469
